dynein heavy chain binding
Xenopus tropicalis, Gene Ontology annotations

Binding to a heavy chain of the dynein complex.

Identifier: GO:0045504
Parent terms: is a protein binding
Aspect: molecular function
Evidence codes: IBA biological aspect of ancestor; IEA electronic annotation

Genes annotated directly (1):
- dync2i1 (dynein 2 intermediate chain 1): enables, IEA

Genes annotated directly: enables, IBA (12):
- dnai1 (dynein, axonemal, intermediate chain 1)
- dnai2 (dynein axonemal intermediate chain 2)
- dnai3 (dynein axonemal intermediate chain 3)
- dnai4 (dynein axonemal intermediate chain 4)
- dnal1 (dynein, axonemal, light chain 1)
- dnali1 (dynein axonemal light intermediate chain 1)
- dync1i1 (dynein cytoplasmic 1 intermediate chain 1)
- dync1i2 (dynein, cytoplasmic 1, intermediate chain 2)
- dync1li1 (dynein cytoplasmic 1 light intermediate chain 1)
- dync1li2 (dynein cytoplasmic 1 light intermediate chain 2)
- dync2i2 (dynein 2 intermediate chain 2)
- dync2li1 (dynein, cytoplasmic 2, light intermediate chain 1)
